# abnormal pharyngeal pouch

Organism: Xenopus laevis
Source: Xenbase phenotype annotations

Abnormality of pharyngeal pouch.

Genes whose perturbation gives this phenotype (2):
- tshz1.L (teashirt zinc finger homeobox 1 L homeolog): mRNA injection PMID:16916510
- tshz1.S (teashirt zinc finger homeobox 1 S homeolog): mRNA injection PMID:16916510

Identifier: XPO:0101172
Synonyms: abnormality of pharyngeal pouch
